Organism: Homo sapiens
Source: ChIP-Atlas target genes
Method: ChIP-seq peaks within 1 kb of the transcription start site, averaged over public experiments; at most 1,000 genes are listed

Genes ranked by mean peak score (83):
- WDR74 (WD repeat domain 74)
- SIRT4 (sirtuin 4)
- DNAJB4 (DnaJ heat shock protein family (Hsp40) member B4)
- C12orf57 (chromosome 12 open reading frame 57)
- SAV1 (salvador family WW domain containing protein 1)
- TTI2 (TELO2 interacting protein 2)
- POLDIP3 (DNA polymerase delta interacting protein 3)
- POLG2 (DNA polymerase gamma 2, accessory subunit)
- CSKMT (citrate synthase lysine methyltransferase)
- C11orf98 (chromosome 11 open reading frame 98)
- H2BC5 (H2B clustered histone 5)
- HEXIM1 (HEXIM P-TEFb complex subunit 1)
- PPP6R3 (protein phosphatase 6 regulatory subunit 3)
- ARID4A (AT-rich interaction domain 4A)
- NPAS4 (neuronal PAS domain protein 4)
- H4C5 (H4 clustered histone 5)
- CCDC80 (coiled-coil domain containing 80)
- ZBTB4 (zinc finger and BTB domain containing 4)
- POLR2A (RNA polymerase II subunit A)
- ZC3H10 (zinc finger CCCH-type containing 10)
- POLR2J3 (RNA polymerase II subunit J3)
- CD68 (CD68 molecule)
- H1-2 (H1.2 linker histone, cluster member)
- TRMO (tRNA methyltransferase O)
- SCAMP3 (secretory carrier membrane protein 3)
- SCRIB (scribble planar cell polarity protein)
- MPND (MPN domain containing)
- HTR5A (5-hydroxytryptamine receptor 5A)
- ABCA12 (ATP binding cassette subfamily A member 12)
- HNMT (histamine N-methyltransferase)
- LSMEM1 (leucine rich single-pass membrane protein 1)
- RBBP5 (RB binding protein 5, histone lysine methyltransferase complex subunit)
- RASGRP3 (RAS guanyl releasing protein 3)
- C3orf86P (chromosome 3 open reading frame 86, pseudogene)
- LEKR1 (leucine, glutamate and lysine rich 1)
- ZCWPW1 (zinc finger CW-type and PWWP domain containing 1)
- MEPCE (methylphosphate capping enzyme)
- PARP2 (poly(ADP-ribose) polymerase 2)
- SNAPC5 (small nuclear RNA activating complex polypeptide 5)
- SSUH2 (ssu-2 homolog)
- SLC35E2B (solute carrier family 35 member E2B)
- FXN (frataxin)
- C2orf42 (chromosome 2 open reading frame 42)
- TNFRSF19 (TNF receptor superfamily member 19)
- SYCE2 (synaptonemal complex central element protein 2)
- KRABD2 (KRAB domain containing 2)
- C18orf32 (chromosome 18 open reading frame 32)
- KMT2E (lysine methyltransferase 2E (inactive))
- H4C3 (H4 clustered histone 3)
- NAT10 (N-acetyltransferase 10)
- PPIA (peptidylprolyl isomerase A)
- XRCC2 (X-ray repair cross complementing 2)
- UNK (unk zinc finger)
- MSH4 (mutS homolog 4)
- SUMF2 (sulfatase modifying factor 2)
- AKAP1 (A-kinase anchoring protein 1)
- MTHFSD (methenyltetrahydrofolate synthetase domain containing)
- STAT3 (signal transducer and activator of transcription 3)
- NRAS (NRAS proto-oncogene, GTPase)
- ZNF397 (zinc finger protein 397)
- SEMA4B (semaphorin 4B)
- CBFA2T2 (CBFA2/RUNX1 partner transcriptional co-repressor 2)
- TMEM258 (transmembrane protein 258)
- FEN1 (flap structure-specific endonuclease 1)
- ZC3H6 (zinc finger CCCH-type containing 6)
- UBE2D3 (ubiquitin conjugating enzyme E2 D3)
- POR (cytochrome p450 oxidoreductase)
- SOCS7 (suppressor of cytokine signaling 7)
- NKAP (NFKB activating protein)
- H4C8 (H4 clustered histone 8)
- CDC25B (cell division cycle 25B)
- CELSR3 (cadherin EGF LAG seven-pass G-type receptor 3)
- PSMF1 (proteasome inhibitor subunit 1)
- LOC645177
- LINC02909 (long independently transcribed non-coding RNA 2909)
- SCFD1 (sec1 family domain containing 1)
- SPAG9 (sperm associated antigen 9)
- HSP90AB1 (heat shock protein 90 alpha family class B member 1)
- GEMIN6 (gem nuclear organelle associated protein 6)
- EIF2D (eukaryotic translation initiation factor 2D)
- MCRIP1 (MAPK regulated corepressor interacting protein 1)
- ATXN7L3B (ataxin 7 like 3B)
- RNF216 (ring finger protein 216)

Factor: CSRNP3 (cysteine and serine rich nuclear protein 3)
